Organism: Xenopus tropicalis
Source: Gene Ontology annotations
Aspect: biological process
Evidence codes: IBA biological aspect of ancestor; IEA electronic annotation

Genes annotated directly (4):
- ube3a (ubiquitin protein ligase E3A (human papilloma virus E6-associated protein, Angelman syndrome)): acts upstream of or within, IEA
- nr3c2 (nuclear receptor subfamily 3 group C member 2): involved in, IBA
- pgr (progesterone receptor): involved in, IBA
- nr3c1 (nuclear receptor subfamily 3 group C member 1): involved in, IBA

Further genes annotated to more specific terms (7):
ar, src, rwdd1, gper1, esr2, trip4, esr1

GO term: nuclear receptor-mediated steroid hormone signaling pathway
A nuclear receptor-mediated signaling pathway initiated by a steroid binding to an intracellular receptor of the nuclear receptor protein family, and ending with regulation of a downstream cellular process, e.g. transcription.
Identifier: GO:0030518
Synonyms: intracellular steroid hormone receptor signaling pathway
Parent terms: is a steroid hormone receptor signaling pathway; is a nuclear receptor-mediated signaling pathway
Child terms with annotated genes: estrogen receptor signaling pathway (4); androgen receptor signaling pathway (2); nuclear receptor-mediated corticosteroid signaling pathway (1); progesterone receptor signaling pathway (1)
